# ML095 Analog

Organism: Homo sapiens
Source: Probes & Drugs

Targets (5):
- ALPG (alkaline phosphatase, germ cell): biochemical pActivity 5.6
- TDP1 (tyrosyl-DNA phosphodiesterase 1): biochemical pActivity 4.45
- L3MBTL1 (L3MBTL histone methyl-lysine binding protein 1): biochemical pActivity 4.4
- IAP: biochemical pActivity 4.52
- PLAA (phospholipase A2 activating protein): biochemical pActivity 5.68
